Disease: Uterine Hemorrhage
Species: Rattus norvegicus
Database: Rat Genome Database disease ontology annotations
Description: Bleeding from blood vessels in the UTERUS, sometimes manifested as vaginal bleeding.
Identifier: DOID:9006889
Synonyms: Uterine Bleeding; Uterine Bleedings; Uterine Hemorrhages; Vaginal Bleeding; Vaginal Bleedings
Parent terms: is a uterine disease; is a Hemorrhage
Child terms with annotated genes: Menorrhagia (11); Metrorrhagia (1)
Evidence codes: ISO sequence orthology

Genes annotated directly (1):
- F13a1 (coagulation factor XIII A1 chain): ISO PMID:12933578

Further genes annotated to more specific terms (12):
Ap3d1, Etv6, F2, Itga2b, Kcnc1, Lyst, Med12, Mrtfb, Nbeal2, Pik3ca, Ptpn11, Tgfbr2
